myelofibrosis
Homo sapiens, Alliance of Genome Resources disease annotations

A myeloid neoplasm that is located in the bone marrow which results in bone marrow being replaced by fibrous (scar) tissue.

Identifier: DOID:4971
Synonyms: Agnogenic Myeloid Metaplasia; agnogenic myeloid metaplasias; aleukemic myelosis; bone marrow fibroses; Bone Marrow Fibrosis; Chronic Idiopathic Myelofibrosis
Parent terms: is a myeloid neoplasm
Evidence codes: IAGP association of genotype and phenotype; IEA electronic annotation; IEP expression pattern; IMP mutant phenotype

Associated genes (17):
- GATA1 (GATA binding protein 1): implicated via orthology, IEA based on Gata1 (Mmu) | marker, IEP PMID:16127162
- ERCC1 (ERCC excision repair 1, endonuclease non-catalytic subunit): marker, IEP PMID:23571153
- MPL (MPL proto-oncogene, thrombopoietin receptor): implicated, IAGP | implicated via orthology, IEA based on Mpl (Rno)
- NCOR2 (nuclear receptor corepressor 2): implicated via orthology, IEA based on Ncor2 (Mmu)
- ASXL1 (ASXL transcriptional regulator 1): implicated, IAGP PMID:23619563; IAGP PMID:21712540
- CDC42 (cell division cycle 42): implicated via orthology, IEA based on Cdc42 (Dme)
- TGFB1 (transforming growth factor beta 1): marker, IEP PMID:23462118
- CALR (calreticulin): implicated via orthology, IEA based on Calr (Mmu) | implicated, IAGP PMID:25860380; IAGP PMID:24997152; IAGP
- FLT3 (fms related receptor tyrosine kinase 3): marker, IEP PMID:21487043
- MYB (MYB proto-oncogene, transcription factor): implicated via orthology, IEA based on Myb (Mmu)
- KMT2A (lysine methyltransferase 2A): implicated, IAGP PMID:35731275
- FLT3LG (fms related receptor tyrosine kinase 3 ligand): marker, IEP PMID:21487043
- EZH2 (enhancer of zeste 2 polycomb repressive complex 2 subunit): implicated, IAGP PMID:21921040
- TP53 (tumor protein p53): marker, IEP PMID:26123119
- SH2B3 (SH2B adaptor protein 3): implicated, IAGP
- JAK2 (Janus kinase 2): implicated, IMP PMID:22796437; IAGP PMID:15781101; IAGP | implicated via orthology, IEA based on Jak2 (Mmu)
- HFE (homeostatic iron regulator): implicated, IAGP PMID:19258483

Shown not to apply (2):
- HFE : not implicated, IAGP PMID:19258483
- ERCC2 (ERCC excision repair 2, TFIIH core complex helicase subunit): not implicated, IAGP PMID:23716550
